Transcription factor: ZNF571 (zinc finger protein 571)
Species: Homo sapiens
Database: ChEA3 tissue library, other lower GI
Content: genes co-expressed with the factor in samples of this tissue

Co-expressed genes (300):
ANKEF1, ANKRD20A19P, DYNAP, ZNF780A, LRRC37A3, MTAP, IGFL4, HDAC9, GGNBP1, CAPS2, RP11-453N18.1, ZNF28, PUS7L, PIAS2, TPRXL, WDR89, RP11-9J18.1, TPH2, USP25, ZNF507, PFN1P2, USP31, AKR1B15, NPAP1, ZNF780B,
B4GALNT2, WRN, ALG10B, AC000367.1, TAOK1, ZNF37A, MCM9, HTRA4, CFL1P1, SMG1P2, TESPA1, PGBD2, CPN2, TRAPPC3L, NIN, ZNF782, ZNF41, ASB4, CH17-64J14.4, ZNF254, ZNF140, DDHD1, RP5-1021I20.4, ZNF736, DELEC1,
TMEM260, ZNF670-ZNF695, ZNF280D, PTPN20, RBM12B, CCSAP, GPATCH2L, ZNF585B, CREB1, ZNF808, ZNF17, LECT2, ZFP28, ZNF585A, BMS1P22, UNC80, TEX35, RP11-749H20.3, PIK3C3, AL023806.1, TECRL, LHFPL5, KCNV1, RP11-484L7.2, RPRD1A,
HACE1, IQCF3, ANGEL2, CTD-2311M21.2, ANKRD6, ATOSA, USP37, ZNF420, ZMYM4, SOX5, ZPBP2, KLHL11, TEX9, SNX18P3, AC024560.3, WFDC11, ATP5F1AP10, MTCYBP14, HLA-DPB2, CLOCK, ZNF81, AHCTF1, ZNF441, RP11-271K11.5, RP11-526A4.1,
RP11-1023L17.1, CPLANE1, RANBP2, RP11-241F15.3, XX-CR54.1, HDX, RP11-484L7.1, ZNF470, GADL1, EFCAB13, CYP46A1, FAM47E, WDR7, ZNF333, ZNF699, FAM149B1, ZNF638, ZNF737, MAP3K1, ZNF480, AGK, RAB11FIP1P1, ZNF845, KANSL1L, TRIM33,
ERCC6, RP11-316K19.3, FBXO25, TRMT5, ZNF805, SMG1, ATR, ARIH1, ZNF75D, CCDC91, RPL12P29, TAC4, CFAP69, ZNF93, ICE2, CYB5R4, RP11-646I6.3, KRAS, WWC2, STON2, C5orf34, RP1-224A6.8, NFAT5, RC3H1, GCSAML,
PDE6C, ARHGAP29, RPS4XP5, SRD5A1, ZNF675, CCDC169, FER, OR11A1, NUP107, RUFY2, RAB11FIP2, USP45, ZNF493, CTD-2554C21.2, ZNF841, PTPN13, PEX1, HBS1L, ERBB4, ZNF43, DHX57, ZNF717, RP11-95I19.2, TPTE2P2, PTPN4,
MTERF1, POTEC, EPB41L5, MFAP3, KDM6A, ZFX, ADCY10P1, REST, ZNF776, ZKSCAN2, BEND6, ZNF519, ZNF442, HEATR1, EPHA6, ZSCAN30, PSME4, USP48, DNM3, FCRL5, DENND6A, TMF1, CHML, RC3H2, MALT1,
FAM120C, RELCH, AP000705.8, RP11-507K12.1, ZNF614, ZNF134, RAD51B, SCART1, FNTA, ZNF549, TMC2, ZNF649, PRDM5, CECR7, RP11-522B15.6, TPTEP1, IPO11, PRDM7, RPS6KB1, ATAD2B, ACSM2A, CDH12P2, LCLAT1, IGSF5, KIAA0825,
LMBR1, NUDT13, CHM, ZNF37BP, C21orf91, RGR, APLF, AL596220.1, ZNF772, RP11-536C10.3, PRDM2, PTEN, MRTFB, CTD-2331H12.8, RASGRP1, NSD3, AC004824.1, AC004824.2, NAALADL2, FTH1P25, C3orf49, NAA11, ZNF621, CAMSAP2, DPRXP1,
BRWD1, FIRRM, ZNF484, AMD1, ZNF451, ERVFRD-1, ADAM20, SCGB2B2, KLHL7, URI1, PGGT1B, RP11-317B17.4, BBS9, FBXO15, FAM185BP, CBR4, CSRNP3, RPL7P25, ZMYM2, HLA-L, MON2, ZNF107, USP34, CSNK1A1, ZSCAN20,
ZNF260, TASOR2, ZNF256, TOGARAM1, SAMD12, ZNF816, NAA25, ATF2, ZNF468, HERC5, AP002962.1, MAP4K3, UBR3, LRP8, ADAM32, TIGD1, RAD50, PIGN, STRBP, ZCCHC7, RP11-437B10.1, ZNF322, RP11-568G11.4, LDHAL6CP, PRTG
